Organism: Homo sapiens
Source: miEAA, miRTarBase mature

microRNAs (53):
hsa-miR-1273h-5p, hsa-miR-149-3p, hsa-miR-219b-3p, hsa-miR-302f, hsa-miR-30b-3p, hsa-miR-30c-1-3p, hsa-miR-30c-2-3p, hsa-miR-3122, hsa-miR-3176, hsa-miR-3190-5p, hsa-miR-338-3p, hsa-miR-3614-5p, hsa-miR-3681-5p, hsa-miR-3689a-3p, hsa-miR-3689b-3p, hsa-miR-3689c, hsa-miR-383-3p, hsa-miR-3913-5p, hsa-miR-3922-3p, hsa-miR-3922-5p, hsa-miR-4266, hsa-miR-4284, hsa-miR-4310, hsa-miR-4433a-3p, hsa-miR-450a-1-3p,
hsa-miR-4649-3p, hsa-miR-4695-5p, hsa-miR-4722-5p, hsa-miR-4728-5p, hsa-miR-4753-5p, hsa-miR-4755-3p, hsa-miR-4768-3p, hsa-miR-4779, hsa-miR-4786-5p, hsa-miR-486-3p, hsa-miR-5008-5p, hsa-miR-6089, hsa-miR-622, hsa-miR-6500-3p, hsa-miR-6513-5p, hsa-miR-6721-5p, hsa-miR-6779-5p, hsa-miR-6780a-5p, hsa-miR-6785-5p, hsa-miR-6788-5p, hsa-miR-6799-5p, hsa-miR-6849-5p, hsa-miR-6883-5p, hsa-miR-7106-5p, hsa-miR-7157-5p,
hsa-miR-7160-5p, hsa-miR-7977, hsa-miR-887-5p

microRNA set: SLC25A34
